peripheral nervous system neuron development (GO:0048935)
Drosophila melanogaster, FlyEnrichr library GO Biological Process GeneRIF

Set type: genes linked to the term through PubMed papers that mention both

Genes (13):
Actbeta, alphaTub84B, chinmo, dpp, Nlg4, orb2, PlexB, Prosap, sdk, Sema2b, spen, tkv, Yif1
